PMC4002434-pone.0095875.s014.xls-cmpExprsSC NOR 24-Up
Homo sapiens, Enrichr library Rummagene signatures

Study: PMC4002434
Set type: gene sets mined from supplementary tables of open-access papers
Resource: https://rummagene.com/

Labelled up (1706):
JUP, ASB14, PLIN3, YAP1, LRRC37B, CSDC2, HIF3A, FCHSD2, CCDC148, NPAS3, PAQR8, ZNRF3, FRYL, PHF19, COLEC12, PHGDH, RIT1, TBL1Y, KLHL15, CMTM5, ITPKC, CEP192, KLKB1, PRKX, SLC25A48,
CFH, KIF16B, MBNL3, MINDY2, ZDHHC2, ARL6IP6, POC1B, NTSR2, S100A13, PRKD3, SLC44A2, CFAP53, MKNK2, CDH3, THSD1, TGFA, MT1X, BCHE, MFAP3L, GIMAP7, EDNRB, BRIP1, MMP28, AZGP1, PKN3,
EFS, CDK2, AK4, GNG5B, PUM3, TMEM123, BLM, ABCA1, BATF2, H2AC4, SOX21, EFEMP2, BHMT2, ZBTB10, XRCC3, STK10, FLT1, PAX6, ALDH4A1, TP53BP2, TNFRSF10D, LHX2, SLCO1C1, MCRIP2, CCDC146,
TGIF1, ROBO1, DSE, MAP4, LGALS3BP, UNC13C, DRC8, ADCYAP1R1, CAT, DAAM2, LPAR1, SLC12A7, H4C2, SLC6A12, ELOVL5, ANKRD44, ENAH, ATL3, ZNF420, RMDN1, CTDSP1, NOTCH2, MAP3K2, PTTG1IP, GCNT2,
ANTXR2, RHPN2, PIK3C2A, PLA2G5, USP54, TMTC2, IKZF5, MARCHF3, RAB30, GPD2, PAIP2B, SMC5, FABP7, ARSJ, ADRA1A, BMP7, ZNF462, SPART, NFKBIZ, IQGAP1, FERMT3, CCDC50, TMEM100, ZNF326, MYO10,
AKR1C4, CSRP1, KIF5B, RBBP8, GAB2, RBKS, ZNF532, ITPKB, CPT2, SLC30A10, EPHX2, ZNF728, EMX2, BEND7, SMARCA5, MPST, STK17B, STOM, HOGA1, ZNF107, AQP1, WIF1, H4C6, TUT7, LYN,
OSBPL11, SBF2, OGFRL1, MYL3, ATOH8, RARG, RPL18A, NFKB2, SDC4, APOBEC3D, STAG1, CABLES1, GABRG1, SYCP2, ASAP3, GALNT10, ABHD5, TJP2, RHOBTB3, HAUS3, EHMT1, FRS2, KCTD15, TRAF3IP2, ROM1,
EHD2, EYA1, RGS20, GPR146, TNIK, PCDHGA11, AP3B1, LYPD1, PLK4, C1QTNF3, KLHL5, SCUBE3, WNT7B, KCNE4, LY6G5C, KIF1C, PTCH1, ZNF160, IL17RB, PYGL, MACC1, MOBP, H4C1, ZNF486, STON1-GTF2A1L,
CD302, MBP, SALL1, FGFRL1, ZHX2, MSN, TBC1D16, ID4, PNP, SOX9, BGLAP, LRRC3B, PGAM2, RBBP6, CAPN2, PPP1R1B, ZMAT1, SKA1, KLHL41, BEST1, ARHGAP29, BCCIP, TMEM176A, DHTKD1, TRIM47,
GAB4, LRP4, HNRNPF, GPANK1, TTYH2, RGR, SHANK1, BCL3, TAOK1, NUP37, ZNF347, ADA, GAB1, TUBB6, RASSF2, QKI, PPIG, H2AC8, ATAD2B, PLSCR1, GPER1, KLF12, DNMBP, CPM, ITGA7,
SORBS3, SAMD9L, XAF1, MXI1, PDE4B, GXYLT1, RREB1, PRELID3B, GOLGB1, SRGAP1, TLCD2, RPL37, ZRSR2, CCDC102A, HAT1, CCDC120, CYP2J2, ZNF664, ECHDC2, TEP1, ZC3H12C, PLEKHA7, GRIN2C, LITAF, TSHZ1,
ABCB7, IRAK4, ATP1B2, TIMP1, H4C3, KLF7, ZIC4, S1PR1, RNF213, S100B, FSIP1, PRKD1, GPR161, FGF11, TMEM212, SDF2L1, MID1IP1, KDM6A, MSI1, PTAR1, SLC4A5, PLEKHF1, PARD3B, TAF3, CCDC152,
CDKL3, METRNL, TNFSF13, REXO2, ATAD3C, DDO, LAYN, IRAG1, SERP1, MT2A, SCRG1, WDFY2, USP38, BOC, GPT2, COL11A1, PCDHGA12, SELENBP1, ISCA2, CDKN2B, PPIL4, CCDC85C, PLPP4, USP3, GASK1A,
FAM111A, EIF4EBP3, SAFB2, TET1, HBP1, KIF27, SOX8, SAMD4B, FBXO15, CLU, TMBIM1, TNFAIP3, SESN2, ERLIN2, H4C15, MYD88, RBL1, EMP3, TPP1, OTUD7B, TBXA2R, CEP290, SH3TC2, RNF43, ACOT1,
RANBP3L, GPATCH2, ZGLP1, NT5DC2, GNA13, COL9A1, DNAH7, TRIM56, RIF1, IFT88, ZC3HAV1, AGO2, ZNF397, PYGM, CHSY1, DAPK2, IZUMO4, MTMR10, ZNF735, ZNF24, ANKIB1, TRPS1, BPTF, TGFBR3, TMEM150A,
ANKRD40, CDC42EP1, MMP16, ITGAV, BCAR3, PCDH15, RFLNB, LIMS1, CHD7, ATF7, MAP3K6, SNTB1, DHFR, FES, ADCY4, CDK19, SIRT4, NEDD4, DOCK1, LOXL2, CGN, HIP1R, SLC7A2, ROBO3, VSIG10,
MEX3A, IFIH1, HES6, CAPG, TNS2, KIAA1614, HIPK3, CCDC66, KLF15, SLCO1A2, HEPH, PLCD4, EPB41L5, PGM3, GRAMD2B, CHD9, LIX1L, BCAS1, PLEKHB1, CNTRL, CHST14, EMP2, CARMIL1, SYNM, C8orf44-SGK3,
NCOA2, CWC22, AMOT, NECTIN2, ANXA5, TMEM47, BROX, CASP5, SIX5, SMURF2, ZNF90, CPT1A, RHPN2P1, SLC16A1, PRDM16, CNKSR3, MPHOSPH9, STK38, THNSL2, RIDA, ZIC2, LYZ, MOV10, SLC35D2, ARHGAP6,
PDPN, DDX59, ACSS1, H4C12, HBB, TBX3, MGST1, KDM5A, IKZF2, RNF135, HELZ2, GPR37L1, LNPEP, ZNF879, H4C11, CYP4V2, CDK3, ARHGAP5, MYOM1, ICAM1, DDIT4L, CASKIN2, PROX1, NKAIN3, RHD,
WLS, SLC25A34, POLA1, AGT, FAM168A, SLFN5, ATP13A5, UACA, FAM181B, ACP6, TCAP, CHST6, PRR5L, PLD2, WNK1, TOB2, SGK3, RBMS2, DTNA, ACSF2, RHOJ, RBMS3, TRPM3, LRRC8A, ZC3H13,
TRAF4, FGD6, PPP4R2, BMPR1B, BRAF, ANKHD1-EIF4EBP3, SERPINH1, FAM199X, CNTLN, CD248, ZNF726, NFIA, TP53INP2, TIMP3, HSDL2, TCAF2, LGALS3, FUT2BP, RHBDF1, GOLGA4, ZFHX4, PON2, ZCWPW2, SEC14L1, NMB,
MTA2, CDH5, RPGR, TNFRSF10B, BTN2A3P, SDS, GADD45A, FOXH1, ZNF595, SUCLG2, GDF11, ZNF600, CDC14A, IL6R, HSD17B13, TMEM98, APPL2, ELP4, KCNN3, SPATA6, ZNF790, GAREM2, PMP22, ADORA2B, RRBP1,
ANGPTL4, FAS, DOCK7, SHISA6, PHIP, TPCN1, ACOX2, NFATC1, ZNF722, PIGR, MAPRE1, SMC1A, EFEMP1, FLACC1, LRIG1, CPNE3, KCNJ10, PNISR, PLAAT3, SH3BP2, FKBP10, GLI3, PYROXD2, GBP3, TMEM255A,
LGR4, KRR1, RPL28, SLC13A5, GMNN, TIMP4, SPSB2, AGAP1, KANK1, HYAL2, HNMT, MCM5, MAML2, SHC1, PLPP3, PCDHGC3, PIGA, TRIP6, VRK2, FNBP1, BRWD3, ZFP37, PRX, PRODH, SCN9A,
ZNF654, FOXO4, OPHN1, SLC22A4, GNA14, CTDSP2, CHRDL1, HDAC1, RAB31, ACACB, ZNF518A, MINDY1, MRO, FBXO48, CNN3, SDSL, GPM6B, SLC11A1, DND1, NR2E1, MAOA, RBM38, SLC25A41, CDKN2A, CCDC191,
ANO6, FOXN2, COL4A5, LYAR, AK4P3, PLXNB2, ZNF716, PREX2, ATAD3A, FOXO1, COL4A3, PPP1R3D, PLCD1, KHNYN, RIGI, PDLIM4, NTRK2, MACF1, ENKUR, ZNF438, FYN, ST18, WIPI1, STON1, SOX10,
DIAPH3, ARAP2, VCAN, ZNF484, TUBB2B, SOAT1, ADI1, IFITM2, PITPNC1, TTLL4, STARD8, SENP7, EYA2, RBCK1, PTN, LPIN3, CIB1, IRF7, ORAI3, CTSH, AKAP12, PREX1, TJP1, NLRC5, AK3,
MID1, PIK3CA, FARP1, FGD4, TNR, HSD3B7, PEX11A, ELF1, BCL10, PARD3, RAB20, DZIP1, EFNA1, NKAIN4, ZSWIM6, PCTP, HHIPL1, SP140, ZNF521, NF2, MAP3K8, KLHL24, TCF7L1, PRKY, TTC38,
NYNRIN, AHCYL1, MAPKAPK2, GJA1, CHST3, GPC5, DNMT3B, GKAP1, ACSBG1, SMARCC1, TFEB, ZFC3H1, ZNF775, PCDHB9, EGLN3, PLTP, H6PD, FAM120C, GFAP, GADD45B, TMEM220, SLC35A3, ARID5A, SMN1, SPR,
APOLD1, ITPRID2, PNN, ENPEP, FUT2, FAT1, TIPARP, RELL1, LUC7L3, REL, TMEM94, PLXNB1, MCM7, SLC1A2, ZBTB20, TRIL, HSD17B6, PBXIP1, TGFB3, CCNT1, CENPB, ALDH1L1, TAP1, XKR9, SALL2,
OSGIN1, WSCD1, ZNF493, NASP, FBXL7, DSC2, LRRC34, AGPAT5, MGA, ZFP36L2, FRMD8P1, DTX3L, DDIT4, TAX1BP3, CHIC2, CCDC163, DRC11, MFGE8, PSKH1, PLEKHO2, DDR2, TEAD3, MSTN, SLC9A9, THOC2,
SEMA3D, TRMT13, TRIP11, ALDH6A1, EIF4EBP1, HSPB1, ZNF729, RPS18, ITGB5, SGO2, GPAM, PTPN21, NEO1, NACC2, SLC14A1, ARHGAP42, TCF12, SLC16A9, ANP32B, SYTL4, SLC7A10, PCSK5, ZC3H8, SCAMP2, GGACT,
SERPINB6, PHLPP1, LMOD3, GPR143, NQO1, CABP4, PATZ1, HEYL, FAM114A1, EPS8, IFIT2, RYR1, SNX33, CCAR1, GAB3, SPDL1, XYLB, PPP1R3C, APOBEC3F, PTPRC, SCN11A, PLEKHG1, MNDA, ERBB2, ZNF99,
SLCO4A1, VAMP5, KCTD14, ZBED6, FRMD8, MCC, ALDH2, MDFIC, FMO5, PHF10, MYH14, WIZ, ERMN, SLC25A20, SLC4A11, CPNE2, TNIP2, CDK5RAP3, TUT4, SGPL1, VAMP3, MVP, HPR, CDKN1A, CMYA5,
EGFR, CLEC2D, STK3, TCFL5, GBP1, HIPK2, PAPPA2, PHF21A, HP, FZD5, SERPINE2, METRN, HFM1, NWD1, GPSM2, PIPOX, PIH1D2, FGR, RFTN2, ZNF91, CDKN2C, ARHGAP19, DLL1, LRRCC1, AFF1,
KIAA0040, MYH3, GPIHBP1, CHST5, ASTN2, ZEB2, RNF212, RERG, MDK, SLC22A3, DNAJC15, CHI3L1, AMER2, MYBPC1, SLC7A6OS, L1TD1, BAG3, HSPA1A, NMI, JMJD6, SPON1, ZNF483, TMEM218, CRB1, FGFR2,
ZFP36L1, SOX5, CEP350, INTU, PLIN1, STYX, DCHS2, NDRG2, ZFP2, PPP1R3G, OSMR, ZNF718, ZNF431, SLC43A3, CRX, H4C9, TCTN1, H4C4, CALCOCO2, OLFM2, LHFPL3, AKR1C2, GADD45G, KATNAL2, DDR1,
ARRDC4, DIAPH2, RFXANK, DNAAF4, RDH10, BBX, ADD3, ZNF618, TGFB2, LARS2, ENTREP1, CENPE, SASH1, PARP4, DLG5, RARRES2, IL20RA, TMCO4, FUBP3, SLC6A11, PELI2, SPATA13, WIPF1, IL17RD, ZNF117,
NCKAP5, SH3TC1, SMO, NEK3, MAB21L3, AASS, GNG5, SBNO2, RPS26P11, COL4A4, POU2F1, SCRIB, NXT2, STK33, EDA, MUC6, PLIN2, CCNG2, NAIP, SFXN5, CRYBG3, HAUS6, PDLIM5, ARHGEF26, MEGF10,
BDH2, KLF3, PLEKHF2, GPR17, VANGL2, DDAH2, CD109, LIMD1, FGF1, FAH, RAI14, HEATR5A, MXD4, CRB2, KSR1, ETAA1, PNPLA8, RNF182, ACKR3, EFCAB14, SLC44A3, F3, OAS3, PLIN5, FOXM1,
ACSL5, MYORG, STON2, YBX3, EPOR, PTH1R, SH3PXD2B, JMJD7, PTGR2, CDC14C, BEST3, CLDN10, SESN3, ARHGEF40, ZNF679, TBL1X, S100A16, DENND2B, KIF5A, TSPAN12, FGF17, BCAT2, FGF2, KCTD3, DDX31,
ANKHD1, MAGT1, TNFRSF1A, GLIS2, AS3MT, MLC1, SEMA4B, ATP11A, ITSN1, CEP128, GLUD1, N4BP2, H4C14, FAM171B, TOX3, PTK6, ZNF880, DECR1, APOBEC3G, ASPA, ARL9, CRISPLD1, LRRC37A, UEVLD, NEK8,
PCDHB4, ASF1A, TSPAN11, NPL, DNALI1, VAV3, CNTFR, WWTR1, ANXA9, KCNA7, GTF2H2, LMAN1, PLCB3, IL6ST, USP24, RAPGEF3, MMP14, SELENOP, TPD52L1, NBEAL1, PPARA, MAPK4, HADHB, DNAAF11, CYP11A1,
CASP6, RIN3, EPHX1, CDC42EP4, CYP7B1, QSER1, PLCG1, SLC15A2, APOBEC3B, FAT4, PLXNB3, SMOX, EZH2, PLSCR4, ETNPPL, P2RX7, SERINC5, RBM28, GPNMB, S100A1, TCEAL9, AKAP7, SMC6, GOLIM4, CRYAB,
FKBP5, BAZ1A, ZNF506, COL28A1, ACTL6A, PLAC9, NUPR1, SLFN13, PARP14, RHBDD1, SMAD6, SKP2, ARAP1, CYP2U1, HYDIN, NOTCH1, POLD1, LRAT, SMC4, SH3BP4, SMTN, IQCK, SQOR, P2RY14, MCM8,
ATP1A2, CDK6, SLC26A2, STAC3, LRRC37A2, PRSS35, CDH4, SMOC1, KMT2A, RP2, LRRC39, NAPRT, ZNF710, HEATR4, CXCL16, NEBL, CSPP1, HBA1, RAVER2, SRSF11, NID1, CETN3, FGFR3, KREMEN1, WHRN,
HSPA1B, ZNF608, ELOVL2, UNG, ECI2, SEPTIN4, LAMA1, GASK1B, STAG2, BTN2A2, MARCKSL1, CCDC159, NOSTRIN, ZNF383, PPIL6, PTPN13, PRKD2, TP53INP1, CBS, ACADS, GTF2H2C, ALDH3B1, NEK6, GPRC5B, ZFP36,
BMP1, MAN1A2, PHACTR4, PGF, AGTRAP, P4HA1, KCNMB3, ARHGEF10, RORB, ARHGAP31, ZNF334, DOCK6, MAP3K1, ATP13A4, PKP4, PHF8, RO60, NLRP12, PTPN12, MED13, IRF1, EPB41, PRPF38B, LRRIQ1, ACBD7,
ACAA2, NKTR, PI15, SP110, ATAD3B, ZBTB12, MEGF11, LPL, PCF11, DST, DCHS1, GLIPR1L2, SEPTIN10, HMGN3, GPR82, ZNF471, TET2, CALCRL, ZNF22, EVA1B, PDZD8, PSAT1, DPY19L4, HMOX1, PIRT,
PLEKHH2, HBA2, ADAMTS4, LLGL1, IFNLR1, KMT2C, ADGRL4, SLC7A11, KATNA1, GSTM1, BCL2L11, ZIC5, NEK7, PAQR6, MNS1, BACH1, IL4R, LTBR, CA2, CMTM7, TANC1, PLOD2, SP1, RPS19, GPR153,
SLC41A1, DSC3, IFI30, GABPB2, TRIM25, FRAT1, ADGRG1, GPR4, ZNF268, NFATC4, TEX9, GLUL, NPHP1, PADI2, GPR137B, RHOC, KTN1, NUAK2, LRRC37A3, TCP11L2, NHS, FBXO8, LRATD2, CASP4, APOE,
OMA1, APC, EDNRA, RNPC3, FAM151B, GBGT1, UBXN2A, CD22, ZNF709, GATAD2A, PDE8A, GRAMD1C, TEAD2, SLC39A12, ZNF652, PALLD, CYP27A1, ACOT11, LRRC32, MTUS1, KIAA1755, MAL, RPS27, AXL, CTNNA1,
BAZ2B, NANOS1, ZCCHC24, CCDC18, CASP7, RPS6, NT5E, H4C5, IL33, ADGRV1, SREK1, BNIP2, TLR2, CRISPLD2, LHPP, POU3F2, NHSL1, KIF7, AQP4, OPALIN, GNA12, NKX6-2, BARD1, VEGFA, CKMT2,
STYXL1, FBXW4, ZFYVE21, PPFIA1, PDGFRA, ADAMTS17, DPY19L3, YES1, ABCD4, CDC14B, ZIC1, SCD, TRIM7, OTUD6A, CACHD1, TUT1, NINL, AKR1C1, SOX6, TRPV1, IL17D, NEK1, APCDD1, DDX60, SMARCD2,
TCEA1, FREM2, MASP2, STXBP4, MCL1, LEPROT, ATP11C, GPR75, ANKRD26, RNPEPL1, ZDHHC11, CCDC88A, KIF13A, BRCA1, SLC25A18, KDM3A, ITGA6, MYO6, SCARA3, PPP1R3B, TEAD1, MCCC2, MKLN1, TRIP4, SMC3,
RHOU, ADGRA3, RAB27A, PYHIN1, KCNJ16, MYRIP, CDH20, FKBP14, ADAMTS9, REV3L, RNASEL, GAN, H4C13, PBX3, SORBS1, ZNF274, TAF1D, ARHGEF6, SLC16A3, SYNC, APOL6, OAF, AHNAK, ACSS3, ZNF732,
RFX2, INPPL1, PRIM2, AKR1C3, NFE2L2, VEZF1, PPP1R13L, FAM107B, ALDH7A1, COMT, CEP112, ESF1, ZNF665, UCN, ABHD4, RASSF8, ITSN2, ABCD2, SLITRK2, SP140L, ARRDC3, RBM41, PRPF38A, EZR, GM2A,
GNAI3, RFX4, RIN2, ENTPD2, PCDHB10, HTR1F, ZEB1, H1-2, INHBB, ITPRIP, GMPR, TCAF2C, PSTPIP2, SCLT1, FHDC1, ITGB8, FYCO1, LFNG, POU2AF1, ARHGEF1, RGS9, MAPKAPK3, RHBDL2, NEDD1, PHF3,
BCAN, FBXO30, BCL2L12, TMEM176B, ACBD5, KRCC1, FTL, DNHD1, VSIG1, FERMT2, GLIS3, TTPA, TP53, USP40, SLC28A2, KLRD1, DPF3, TAPBPL, SLC38A12, TNXB, MAP4K4, KAT2B, DOCK5, CCDC160, CENPC,
MDFI, HBD, EMILIN2, OLIG2, CEP44, ABCC9, MSI2, GATM, DYNC2H1, DIO2, ZNF708, POMT2, PAXBP1, BTBD17, MICALL1, RAB13, IRAK1BP1, SALL3, OFD1, HIP1, DENND2A, MYT1, PMP2, PDK4, IFITM3,
WASF2, ACADL, SOX2, PEAR1, CCNL1, ZNF516, LAMA3, SCAF11, JMJD1C, DHFR2, OLIG1, BTBD7, SDC2, PHLDB1, CAMKMT, ABHD3, SMAD5, XPNPEP3, SELL, ACO1, PHYHD1, CGNL1, HAP1, MUC20, LMNB1,
LIMK2, CCDC30, CCDC7, EXD1, BCL2, ERBB3, HIGD1B, ERBIN, UNC93B1, FANCC, CRYL1, ANTXR1, CASTOR1, POC5, CEACAM19, SLC1A3, GSTM5, ASCL1, THBS4, BLOC1S5, PHETA2, CHDH, GTF2H2C_2, IGDCC4, ZDHHC11B,
GLUD2, RGMA, ATP10D, HEPACAM, NPFF, PAPLN, RYR3, NXN, MLKL, HMGN5, H4C16, CSPG4, SLC2A10, TLR4, STOX1, CIP2A, LCA5, SYNPO2L, ACAP2, DBX2, EFHD1, IFT74, IRAK3, UNC13D, LRP10,
ZMYND12, NSRP1, CFAP70, IGSF11, TNS3, FSTL1, SOS2, MTSS2, S1PR3, NEK5, LRRC1, ADARB2, FIGN, CTPS2, SPAG9, MAVS, POGLUT3, ZNF217, SNTA1, TULP3, ZBTB16, TSPAN6, TLCD1, RBM15, ACOT2,
TNXA, LIFR, BBOX1, ACAD11, SASS6, MGAT4C, SNAP23, MEIS1, GALM, SSPN, CREB5, LIX1, FMNL2, ZRSR2P1, GFRA1, ALDH9A1, ENPP1, ANLN, EFNB1, FAM167A, SMN2, HVCN1, OXTR, SLC4A4, ELOVL7,
RHCE, CEBPD, NKAPL, GNG12, SPDYA, ZNF292, ZNF878, DOCK11, BCL6B, HTRA1, PARP9, RPS26, ITPR2, NEB, USP49, FAM107A, SAMD4A, MT3, DDAH1, COX6B2, EMP1, PRRX1, GJB6, RORA, TRIM21,
BTN2A1, ZNF208, CARHSP1, ROCK1, APOBEC3H, PHKA1, BCL6, PCK2, KIF20B, TXNIP, TNFRSF10A, ALMS1, PIR, NUDT13, EBF4, GBP2, H4C8, ZNF423, CCDC122, ZHX3, RAPGEF4, ZNF490, PDGFRB, TMPRSS5, TMEM39A,
CDCA7L, TNFRSF10C, HMGB2, FCHSD1, CYBRD1, RDX, NHERF1, CCDC8, RPL21, PTPRZ1, GTF2A1, ANKAR, MERTK, SLFN11, FRMD5, RXRA, GRIN2D, MIER3, ZNF846, TCF7L2, UPF3B, SLC38A3, TGIF2, RHOQ, EDN1,
ACSM5, SLC39A1, KIF13B, NDRG1, POFUT3, NIPBL
